# Perfluorodecanoic acid

Organism: Homo sapiens
Source: DSigDB
Evidence: PubChem bioassay activity

Targets (2):
- ESR1 (estrogen receptor 1): Potency 15.4845 uM; Ratio Potency (uM) 17.3739 uM
- NFE2L2 (NFE2 like bZIP transcription factor 2): Potency 24.3365 uM
